Organism: Sus scrofa
Source: Gene Ontology annotations
Aspect: biological process
Evidence codes: IBA biological aspect of ancestor; IEA electronic annotation

Genes annotated directly: involved in, IBA (18):
CDH10, CDH11, CDH12, CDH13, CDH15, CDH17, CDH18, CDH19, CDH2, CDH20, CDH22, CDH24, CDH3, CDH4, CDH5, CDH6, CDH7, CDH9

Genes annotated directly: involved in, IEA (4):
ADAM10, CDH1, EPHA4, FLOT1

Further genes annotated to more specific terms (18):
- PLEKHA7 (pleckstrin homology domain containing A7)
- AFDN
- INAVA (innate immunity activator)
- FERMT2 (FERM domain containing kindlin 2)
- ACTB (actin beta)
- KIF13B (kinesin family member 13B)
- TBCD (tubulin folding cofactor D)
- MTSS1 (MTSS I-BAR domain containing 1)
- KIFC3 (kinesin family member C3)
- HIPK1 (homeodomain interacting protein kinase 1)
- RAMP2 (receptor activity modifying protein 2)
- KIF14 (kinesin family member 14)
- PAK2 (p21 (RAC1) activated kinase 2)
- DSG3 (desmoglein 3)
- CTNNB1 (catenin beta 1)
- VCL (vinculin)
- JAM3 (junctional adhesion molecule 3)
- SMAD7 (SMAD family member 7)

GO term: adherens junction organization
A process that is carried out at the cellular level which results in the assembly, arrangement of constituent parts, or disassembly of an adherens junction. An adherens junction is a cell-cell junction composed of the epithelial cadherin-catenin complex at which the cytoplasmic face of the plasma membrane is attached to actin filaments.
Identifier: GO:0034332
Synonyms: adherens junction organisation
Parent terms: is a cell-cell junction organization
Child terms with annotated genes: adherens junction assembly (10); adherens junction maintenance (8)
